# ATP synthesis coupled electron transport (GO:0042773)

Organism: Homo sapiens
Source: miEAA, GO Annotations indirect mature

microRNAs (20):
hsa-miR-652-3p, hsa-miR-744-5p, hsa-miR-1908-5p, hsa-let-7a-5p, hsa-miR-3934-5p, hsa-miR-100-5p, hsa-miR-143-3p, hsa-miR-146a-5p, hsa-miR-26b-3p, hsa-miR-320a-3p, hsa-let-7b-5p, hsa-let-7c-5p, hsa-miR-101-3p, hsa-miR-143-5p, hsa-miR-296-3p, hsa-miR-26b-5p, hsa-miR-99a-5p, hsa-miR-17-5p, hsa-miR-137-3p, hsa-miR-21-5p
